Organism: Homo sapiens
Source: Enrichr library PheWeb 2019
Set type: genes mapped to variants associated with a trait
Resource: http://pheweb.sph.umich.edu/

Genes (25):
- PRKX (protein kinase cAMP-dependent X-linked catalytic subunit)
- PJA1 (praja ring finger ubiquitin ligase 1)
- THRB (thyroid hormone receptor beta)
- PAH (phenylalanine hydroxylase)
- EIF3E (eukaryotic translation initiation factor 3 subunit E)
- FOXN3 (forkhead box N3)
- ARRDC3 (arrestin domain containing 3)
- SEMA3D (semaphorin 3D)
- TSN (translin)
- SLITRK5 (SLIT and NTRK like family member 5)
- ATOH1 (atonal bHLH transcription factor 1)
- LHFPL3 (LHFPL tetraspan subfamily member 3)
- ELAVL2 (ELAV like RNA binding protein 2)
- CDIN1 (CDAN1 interacting nuclease 1)
- RUFY2 (RUN and FYVE domain containing 2)
- AMDHD1 (amidohydrolase domain containing 1)
- SLC25A48 (solute carrier family 25 member 48)
- RBFOX1 (RNA binding fox-1 homolog 1)
- NOX3 (NADPH oxidase 3)
- IPMK (inositol polyphosphate multikinase)
- ISM1 (isthmin 1)
- TENM3 (teneurin transmembrane protein 3)
- SLITRK6 (SLIT and NTRK like family member 6)
- DISC1 (DISC1 scaffold protein)
- AKAP12 (A-kinase anchoring protein 12)

Gene list: Otalgia
